Organism: Homo sapiens
Source: Enrichr library GeneSigDB
Set type: gene signatures transcribed from tables of published papers
Resource: https://pubmed.ncbi.nlm.nih.gov/22110038/

Genes (79):
- AC087071.2
- AC087499.3
- ACVRL1 (activin A receptor like type 1)
- AGTR1 (angiotensin II receptor type 1)
- AL132765.1
- ALCAM (activated leukocyte cell adhesion molecule)
- ALDH4A1 (aldehyde dehydrogenase 4 family member A1)
- ALDH5A1 (aldehyde dehydrogenase 5 family member A1)
- ANP32A (acidic nuclear phosphoprotein 32 family member A)
- ATP6V1A (ATPase H+ transporting V1 subunit A)
- BAD (BCL2 associated agonist of cell death)
- BECN1 (beclin 1)
- CAPN2 (calpain 2)
- CD72 (CD72 molecule)
- COL14A1 (collagen type XIV alpha 1 chain)
- COPS5 (COP9 signalosome subunit 5)
- CREB1 (cAMP responsive element binding protein 1)
- CXCL12 (C-X-C motif chemokine ligand 12)
- DHODH (dihydroorotate dehydrogenase (quinone))
- DOCK2 (dedicator of cytokinesis 2)
- EFNB1 (ephrin B1)
- EIF2S2P4 (eukaryotic translation initiation factor 2 subunit 2 beta pseudogene 4)
- EXOSC9 (exosome component 9)
- FBLN2 (fibulin 2)
- FH (fumarate hydratase)
- FKBP2 (FKBP prolyl isomerase 2)
- GARS1 (glycyl-tRNA synthetase 1)
- GOT2 (glutamic-oxaloacetic transaminase 2)
- GYPC (glycophorin C (Gerbich blood group))
- HLA-DMA (major histocompatibility complex, class II, DM alpha)
- IFNGR1 (interferon gamma receptor 1)
- IL2RG (interleukin 2 receptor subunit gamma)
- IP6K1 (inositol hexakisphosphate kinase 1)
- IQGAP1 (IQ motif containing GTPase activating protein 1)
- IRF1 (interferon regulatory factor 1)
- ITPK1 (inositol-tetrakisphosphate 1-kinase)
- KRR1 (KRR1 small subunit processome component)
- LBR (lamin B receptor)
- LRPPRC (leucine rich pentatricopeptide repeat containing)
- MAP4 (microtubule associated protein 4)
- METAP1 (methionyl aminopeptidase 1)
- MLH1 (mutL homolog 1)
- NCKAP1L (NCK associated protein 1 like)
- NR2C1 (nuclear receptor subfamily 2 group C member 1)
- NUCB1 (nucleobindin 1)
- NUP88 (nucleoporin 88)
- P2RY1 (purinergic receptor P2Y1)
- PEX19 (peroxisomal biogenesis factor 19)
- PGC (progastricsin)
- PIGH (phosphatidylinositol glycan anchor biosynthesis class H)
- PLCB2 (phospholipase C beta 2)
- PMP22 (peripheral myelin protein 22)
- POLB (DNA polymerase beta)
- PON2 (paraoxonase 2)
- PSMC1 (proteasome 26S subunit, ATPase 1)
- PSMD6 (proteasome 26S subunit, non-ATPase 6)
- PTENP1 (phosphatase and tensin homolog pseudogene 1)
- PWP1 (PWP1 homolog, endonuclein)
- PWP2 (PWP2 small subunit processome component)
- RAB8A (RAB8A, member RAS oncogene family)
- RAC1 (Rac family small GTPase 1)
- RHOC (ras homolog family member C)
- RNPS1 (RNA binding protein with serine rich domain 1)
- SARS1 (seryl-tRNA synthetase 1)
- SEC14L1 (SEC14 like lipid binding 1)
- SET (SET nuclear proto-oncogene)
- SF3B3 (splicing factor 3b subunit 3)
- SLCO2A1 (solute carrier organic anion transporter family member 2A1)
- SMARCA4 (SWI/SNF related BAF chromatin remodeling complex subunit ATPase 4)
- SNRPB2 (small nuclear ribonucleoprotein polypeptide B2)
- SRP9 (signal recognition particle 9)
- SRSF4 (serine and arginine rich splicing factor 4)
- STAT2 (signal transducer and activator of transcription 2)
- TARBP2 (TARBP2 subunit of RISC loading complex)
- TCOF1 (treacle ribosome biogenesis factor 1)
- TEAD4 (TEA domain transcription factor 4)
- TM9SF4 (transmembrane 9 superfamily member 4)
- TMEM97 (transmembrane protein 97)
- TOMM20 (translocase of outer mitochondrial membrane 20)

Gene list: 15284076-TableE3
Study: PMID:15284076
